Relations of Homo sapiens HAUS1 in curated interaction databases, through Pathway Commons

HAUS1 interacts with ACTB (BioGRID) [PMID 23443559]; AK8 (IntAct/BioGRID) [PMID 25416956]; ANKRD13A (BioGRID) [PMID 33961781]; ARFIP2 (IntAct/BioGRID) [PMID 25416956]; ASB7 (IntAct/BioGRID) [PMID 28514442, 33961781]; ATP6V1D (IntAct/BioGRID) [PMID 32296183]; BAG6 (IntAct) [PMID 32814053]; BCAR1 (BioGRID) [PMID 33001583]; BET1 (IntAct/BioGRID) [PMID 28514442, 33961781]; BFSP1 (BioGRID) [PMID 33961781]; BFSP2 (IntAct/BioGRID) [PMID 32296183]; BLOC1S6 (IntAct/BioGRID) [PMID 25416956]; BMAL2 (IntAct/BioGRID) [PMID 28514442, 33961781]; BNIP1 (IntAct/BioGRID) [PMID 28514442, 33961781]; BORCS6 (IntAct/BioGRID) [PMID 32296183, 34079125]; BSPRY (IntAct/BioGRID) [PMID 28514442, 33961781]; C3orf62 (IntAct/BioGRID) [PMID 25416956, 31515488]; CAGE1 (IntAct/BioGRID) [PMID 25416956]; CBY2 (IntAct/BioGRID) [PMID 25416956]; CCDC120 (BioGRID) [PMID 33961781]; CCDC136 (IntAct/BioGRID) [PMID 25416956]; CCDC57 (IntAct/BioGRID) [PMID 25416956]; CCDC59 (IntAct/BioGRID) [PMID 28514442, 33961781]; CCHCR1 (IntAct/BioGRID) [PMID 25416956, 29892012, 32296183]; CDR2 (IntAct/BioGRID) [PMID 25416956].
HAUS1 interacts with CENPJ (IntAct/BioGRID) [PMID 26638075]; CENPP (IntAct/BioGRID) [PMID 32296183]; CEP120 (IntAct/BioGRID) [PMID 26638075]; CEP128 (IntAct/BioGRID) [PMID 26638075]; CEP135 (IntAct/BioGRID) [PMID 26638075]; CEP162 (IntAct/BioGRID) [PMID 26638075]; CEP170P1 (IntAct/BioGRID) [PMID 25416956]; CEP250 (BioGRID) [PMID 23443559]; CEP290 (IntAct/BioGRID) [PMID 26638075]; CEP44 (IntAct/BioGRID) [PMID 25416956, 26638075]; CEP55 (IntAct/BioGRID) [PMID 25416956, 27107012]; CEP57L1 (IntAct/BioGRID) [PMID 25416956]; CEP63 (IntAct/BioGRID) [PMID 25416956, 26638075]; CEP70 (IntAct/BioGRID) [PMID 25416956, 27107012]; CFAP184 (BioGRID) [PMID 33961781]; CHCHD2 (BioGRID) [PMID 24981860]; CNOT9 (BioGRID) [PMID 29395067]; COG3 (BioGRID) [PMID 26186194]; COG6 (IntAct/BioGRID) [PMID 28514442, 33961781]; DCTN2 (IntAct/BioGRID) [PMID 25416956, 27107012]; DMD (IntAct/BioGRID) [PMID 25416956, 28514442, 33961781]; DNAJB6 (IntAct) [PMID 32814053]; DTNBP1 (IntAct/BioGRID) [PMID 25416956]; DUSP16 (BioGRID) [PMID 33961781]; EFHC1 (IntAct/BioGRID) [PMID 28514442, 33961781].
HAUS1 interacts with EIF4A3 (BioGRID) [PMID 23443559]; EML3 (BioGRID) [PMID 30723163]; ENG (IntAct/BioGRID) [PMID 31540324]; EXOC4 (BioGRID) [PMID 24981860]; FAM161B (IntAct/BioGRID) [PMID 32296183]; FAM167A (IntAct/BioGRID) [PMID 28514442, 33961781]; FAM9C (BioGRID) [PMID 33961781]; FAS (BioGRID) [PMID 34917906]; FGFR1OP2 (IntAct/BioGRID) [PMID 25416956]; FGFR3 (IntAct) [PMID 32814053]; GOLGA2 (IntAct/BioGRID) [PMID 25416956]; GRIN2C (IntAct) [PMID 32814053]; GSN (IntAct) [PMID 32814053]; H2BC26 (BioGRID) [PMID 24981860]; HAUS2 (IntAct/DIP/BioGRID) [PMID 19369198, 20360068, 23443559, 24981860, 25173975, 26496610]; HAUS3 (IntAct/DIP/BioGRID) [PMID 19369198, 20360068, 24981860, 25173975]; HAUS4 (IntAct/DIP/BioGRID) [PMID 19369198, 20360068, 24981860, 25173975, 27107012, 27173435]; HAUS5 (IntAct/DIP/BioGRID) [PMID 19369198, 20360068, 24981860, 25173975, 33961781]; HAUS6 (IntAct/DIP/BioGRID) [PMID 19369198, 20360068, 23443559, 24981860, 25173975]; HAUS7 (IntAct/DIP/BioGRID) [PMID 19369198, 20360068, 24981860, 25173975, 26186194, 28514442 and 1 more]; HAUS8 (IntAct/DIP/BioGRID) [PMID 19369198, 20360068, 24981860, 25173975]; HGS (IntAct/BioGRID) [PMID 32296183]; HNRNPA2B1 (BioGRID) [PMID 23443559]; HNRNPM (BioGRID) [PMID 23443559]; HOOK1 (BioGRID) [PMID 28718761].
HAUS1 interacts with HOOK2 (IntAct/BioGRID) [PMID 27107012]; HRAS (IntAct) [PMID 32814053]; HSPA1A (BioGRID) [PMID 23443559, 33961781]; HSPA1B (BioGRID) [PMID 23443559, 33961781]; HSPA7 (BioGRID) [PMID 23443559, 33961781]; HSPA8 (BioGRID) [PMID 23443559]; HSPB1 (BioGRID) [PMID 23443559]; IFIT3 (IntAct/BioGRID) [PMID 25416956]; IFT20 (IntAct/BioGRID) [PMID 25416956, 27107012, 33961781]; INCA1 (IntAct/BioGRID) [PMID 25416956]; IPO5 (BioGRID) [PMID 35271311]; KDM1A (IntAct/BioGRID) [PMID 23455924]; KIAA0753 (IntAct/BioGRID) [PMID 26638075]; KIFC3 (IntAct/BioGRID) [PMID 25416956]; KLF11 (IntAct) [PMID 32814053]; KRT1 (IntAct/BioGRID) [PMID 32296183]; KRT15 (IntAct/BioGRID) [PMID 25416956]; KRT18 (IntAct/BioGRID) [PMID 25416956]; KRT19 (IntAct/BioGRID) [PMID 25416956]; KRT23 (BioGRID) [PMID 33961781]; KRT27 (BioGRID) [PMID 33961781]; KRT3 (IntAct/BioGRID) [PMID 32296183]; KRT31 (IntAct/BioGRID) [PMID 25416956]; KRT38 (IntAct/BioGRID) [PMID 25416956, 29892012, 33961781]; KRT40 (IntAct/BioGRID) [PMID 25416956].
HAUS1 interacts with KXD1 (IntAct/BioGRID) [PMID 25416956]; LDOC1 (IntAct/BioGRID) [PMID 25416956]; LURAP1 (IntAct/BioGRID) [PMID 25416956, 31515488]; MAD1L1 (IntAct/BioGRID) [PMID 25416956]; MAGEA6 (IntAct/BioGRID) [PMID 25416956]; MAPT (IntAct) [PMID 26269332]; MCM10 (HPRD) [PMID 15232106]; MCM3 (HPRD) [PMID 15232106]; MED4 (IntAct/BioGRID) [PMID 25281560, 25416956]; MED7 (IntAct/BioGRID) [PMID 25416956]; MIB1 (BioGRID) [PMID 31462741]; MIPOL1 (IntAct/BioGRID) [PMID 25416956]; MRFAP1 (BioGRID) [PMID 33961781]; MTMR7 (BioGRID) [PMID 27432908]; MTUS2 (IntAct/BioGRID) [PMID 25416956]; MYL12B (BioGRID) [PMID 23443559]; NDC80 (IntAct/BioGRID) [PMID 25416956]; NECAB2 (IntAct/BioGRID) [PMID 25416956]; NEDD9 (IntAct) [PMID 20360068]; NHLRC2 (BioGRID) [PMID 31594818]; NIN (IntAct/BioGRID) [PMID 26638075, 28718761]; NINL (IntAct/BioGRID) [PMID 25416956]; NUP54 (IntAct/BioGRID) [PMID 25416956]; NUP58 (IntAct) [PMID 32814053]; NUP62 (IntAct/BioGRID) [PMID 21516116, 25416956].
HAUS1 interacts with ODAD1 (IntAct/BioGRID) [PMID 25416956, 33961781]; ODF2 (IntAct/BioGRID) [PMID 26638075]; OSBPL9 (IntAct/BioGRID) [PMID 19615732]; PABPC1 (BioGRID) [PMID 23443559]; PCM1 (IntAct/BioGRID) [PMID 24981860, 26638075, 33961781, 34079125]; PDE4DIP (IntAct/BioGRID) [PMID 25416956]; PGAM5 (BioGRID) [PMID 23443559]; PIBF1 (IntAct/BioGRID) [PMID 27107012]; PIK3R2 (IntAct/BioGRID) [PMID 26186194, 28514442, 33961781]; PKN1 (IntAct/BioGRID) [PMID 32296183]; POC5 (IntAct/BioGRID) [PMID 26638075]; POLR3C (IntAct/BioGRID) [PMID 32296183]; PXDN (IntAct/BioGRID) [PMID 28514442, 33961781]; RAB11FIP5 (BioGRID) [PMID 23443559]; RALB (IntAct/BioGRID) [PMID 27173435]; RBM7 (DIP) [PMID 19369198]; RET (BioGRID) [PMID 24981860, 26638075, 33961781, 34079125]; RNF10 (BioGRID) [PMID 33961781]; RPS6KA2 (BioGRID) [PMID 31678930]; S100A2 (BioGRID) [PMID 33961781]; S100A4 (BioGRID) [PMID 33961781]; S100A6 (BioGRID) [PMID 33961781]; S100P (BioGRID) [PMID 33961781]; SASS6 (IntAct/BioGRID) [PMID 26638075]; SEPTIN9 (BioGRID) [PMID 23443559].
HAUS1 interacts with SKA2 (IntAct/BioGRID) [PMID 28514442, 33961781]; SPAG5 (IntAct/BioGRID) [PMID 25416956]; SPICE1 (IntAct/BioGRID) [PMID 26638075]; SSC5D (IntAct/BioGRID) [PMID 32296183]; SSX2IP (IntAct/BioGRID) [PMID 26638075]; STIM1 (IntAct/BioGRID) [PMID 28514442, 33961781]; STX11 (IntAct/BioGRID) [PMID 25416956]; STX5 (IntAct/BioGRID) [PMID 28514442, 33961781]; STX6 (IntAct/BioGRID) [PMID 28514442]; SYCE1 (IntAct/BioGRID) [PMID 25416956]; SYCE3 (IntAct/BioGRID) [PMID 25416956, 31515488]; TADA3 (IntAct/BioGRID) [PMID 26186194, 28514442, 33961781]; TBC1D15 (BioGRID) [PMID 33961781]; TEAD4 (IntAct/BioGRID) [PMID 32296183]; TFIP11 (IntAct/BioGRID) [PMID 25416956]; TFPT (IntAct/BioGRID) [PMID 25416956]; TGIF2LY (BioGRID) [PMID 33961781]; TPTE2 (IntAct/BioGRID) [PMID 27880917, 28514442, 33961781]; TRAF1 (IntAct/BioGRID) [PMID 25416956]; TRIM14 (BioGRID) [PMID 29053956]; TRIM23 (IntAct/BioGRID) [PMID 25416956]; TRIM27 (IntAct/BioGRID) [PMID 25416956]; TRIM54 (IntAct/BioGRID) [PMID 25416956]; TRIM69 (IntAct/BioGRID) [PMID 25416956, 32296183]; TSG101 (IntAct/BioGRID) [PMID 25416956, 32296183].
HAUS1 interacts with TUBA1A (BioGRID) [PMID 23443559]; TUBA1B (HPRD) [PMID 15082789]; TUBA4A (BioGRID) [PMID 23443559]; TUBB (BioGRID/HPRD) [PMID 15082789, 23443559]; TXN2 (IntAct/BioGRID) [PMID 32296183]; USHBP1 (IntAct/BioGRID) [PMID 25416956]; VCL (BioGRID) [PMID 34079125]; VCP (BioGRID) [PMID 23383273]; VPS37C (IntAct/BioGRID) [PMID 32296183]; VPS52 (IntAct/BioGRID) [PMID 25416956]; VTI1A (IntAct/BioGRID) [PMID 28514442, 33961781]; VTI1B (IntAct/BioGRID) [PMID 28514442, 33961781]; WASHC3 (IntAct/BioGRID) [PMID 21516116, 25416956, 32296183]; XPO1 (BioGRID) [PMID 26673895]; YBX3 (DIP) [PMID 19369198]; ZNF223 (BioGRID) [PMID 33961781]; ZNF471 (BioGRID) [PMID 25416956].
HAUS1 is in a complex with HAUS2 (IntAct/CORUM) [PMID 14681455, 19427217, 30044976]; HAUS3 (IntAct/CORUM) [PMID 14681455, 19427217, 30044976]; HAUS4 (IntAct) [PMID 14681455, 19427217, 30044976]; HAUS5 (IntAct/CORUM) [PMID 14681455, 19427217, 30044976]; HAUS6 (IntAct/CORUM) [PMID 14681455, 19427217, 30044976]; HAUS7 (IntAct/CORUM) [PMID 14681455, 19427217, 30044976]; HAUS8 (IntAct/CORUM) [PMID 14681455, 19427217, 30044976].